ETS2 (Homo sapiens): relations recorded in MSigDB transcription factor motif sets

ETS2 controls expression of AAMDC; AAMP; ABCA2; ABCC10; ABL1; ABR; ACAP1; ACAP3; ACKR1; ACSL5; ACTB; ACTN1; ACTR2; ACTR3; ACY3; ADAM10; ADAM15; ADAMTS3; ADAMTS4; ADAMTS7; ADAMTSL1; ADAMTSL3; ADCY4; ADGRA2; ADGRG3.
ETS2 controls expression of ADNP; ADRB3; AFF1; AGAP2; AGBL5; AGPAT1; AGT; AIG1; AK8; AKT1S1; ALDH16A1; ALDH3A1; ALKBH6; ALOX12B; ALS2CL; AMD1; AMFR; ANGPT1; ANGPT2; ANGPTL1; AP1G2; AP2B1; APBA1; APOBR; APPL2.
ETS2 controls expression of AQP3; AQP5; ARAP1; ARAP3; ARF4; ARF6; ARFGEF2; ARHGAP12; ARHGAP15; ARHGAP20; ARHGAP4; ARHGAP45; ARHGDIB; ARHGEF12; ARHGEF15; ARHGEF2; ARHGEF4; ARHGEF6; ARL4C; ARL6IP5; ARL8B; ARMCX4; ARPC2; ARPC5L; ARRB2.
ETS2 controls expression of ARSG; ASH1L; ATOH8; ATP13A2; ATP2A3; ATP2B4; ATP5PD; ATP8B2; ATXN1; ATXN7L1; B3GNT7; B4GALNT1; BABAM2; BAZ2A; BCL2L2; BCL3; BCL6; BCL9L; BDKRB2; BDNF; BEND4; BIN1; BIN3; BLNK; BMP10.
ETS2 controls expression of BMP2; BMP7; BMX; BORCS6; BPIFB1; BRAF; BTBD16; BTK; BUB1B; BUD31; BZW2; C17orf78; C1QTNF5; C1QTNF6; C22orf15; C2CD2L; C5orf22; C6orf136; C6orf47; C6orf89; CA4; CAB39; CACNA1D; CACNG2; CALCOCO1.
ETS2 controls expression of CALCRL; CALD1; CALM2; CALN1; CALR; CAMK1D; CAMK2A; CANX; CAP1; CAPZA1; CARD6; CARD9; CARF; CASKIN2; CASP8; CAST; CAVIN2; CBLB; CCDC149; CCDC51; CCDC80; CCDC85B; CCDC88B; CCDC91; CCDC9B.
ETS2 controls expression of CCL2; CCL20; CCL28; CCNJL; CCR1; CCR4; CD101; CD180; CD19; CD200R1; CD247; CD248; CD2AP; CD3E; CD4; CD40; CD40LG; CD5; CD6; CD79A; CD86; CD93; CD96; CDC37; CDC42SE1.
ETS2 controls expression of CDCP1; CDH5; CDK12; CDK2AP2; CDK5; CDKN1A; CDKN1B; CDYL; CEBPE; CEBPG; CEP83; CFAP53; CHD2; CHI3L1; CHIC2; CHMP1B; CHN2; CIAO2A; CIB1; CITED2; CITED4; CKB; CKMT1A; CKMT1B; CKS1B.
ETS2 controls expression of CLCN3; CLDN12; CLDN5; CLEC10A; CLEC14A; CLEC1B; CLEC4F; CLEC7A; CLIC1; CLINT1; CLSPN; CLTA; CLTC; CLVS1; CMAS; CMIP; CMKLR1; CMTM6; CMTM8; CNKSR1; CNN2; CNNM1; CNNM4; CNOT1; CNPY2.
ETS2 controls expression of CNRIP1; CNTF; CNTLN; CNTN4; COL6A3; COLEC11; COLQ; CORO1C; COX17; CPA2; CPNE8; CRACR2B; CRADD; CREB3; CREBL2; CREM; CRK; CRMP1; CRTC2; CRYGB; CSF2; CSF3R; CSRNP1; CTCF; CTDNEP1.
ETS2 controls expression of CTHRC1; CTSA; CTSK; CTSS; CTSW; CUEDC1; CX3CR1; CXADR; CXCR3; CYB561; CYB561D2; CYFIP1; CYP2B6; CYSLTR1; DAB2IP; DALRD3; DAP3; DAPP1; DCK; DCTN2; DCTN3; DCX; DDIT4; DEF6; DENND3.
ETS2 controls expression of DES; DGKA; DGKH; DGKZ; DHCR24; DHPS; DHX15; DHX8; DIXDC1; DKK2; DLC1; DLGAP4; DLL3; DLL4; DLX5; DMTF1; DNAJA2; DNAJC14; DNASE2B; DNM2; DNMT1; DOCK11; DOCK4; DOCK8-AS1; DOK1.
ETS2 controls expression of DPP3; DPPA4; DQX1; DROSHA; DRP2; DTX3; DUSP4; DZIP1; E2F3; E2F5; ECM1; EFHB; EFNB3; EGFL7; EGFLAM; EGR1; EGR3; EIF3K; EIF5A; ELAVL4; ELK3; ELK4; ELMO1; ELOVL1; ELP5.
ETS2 controls expression of ENPP1; ENPP2; EPB41L1; EPC2; EPHA2; EPHX4; EPN3; EPS8L2; ERBIN; ERF; ERG; ESAM; ESM1; ESRRA; ETF1; ETNK1; ETS1; ETV5; ETV6; EVL; EVX1; EXOSC9; EXTL2; EXTL3; FAM106A.
ETS2 controls expression of FAM110A; FAM13C; FAM20A; FAM241B; FAM78A; FBLIM1; FBRS; FBXL14; FBXL5; FBXW11; FCER1G; FCGBP; FCGR2B; FCGR2C; FCHO1; FEM1C; FERMT3; FEV; FGF23; FGFR2; FGFR4; FGR; FHL1; FIBP; FILIP1.
ETS2 controls expression of FKBP9P1; FLI1; FLNB; FLNC; FLT1; FLT3LG; FMNL1; FN1; FOSL1; FOXJ3; FOXN3; FOXO3; FOXO4; FOXP1; FOXRED1; FPGS; FRMPD1; FRS3; FSTL1; FTH1; FURIN; FUT10; FXYD5; FYN; FZD6.
ETS2 controls expression of GAB2; GAD2; GALE; GALNT2; GAPT; GAREM1; GAS7; GATA3; GATA4; GCNT2; GCNT3; GDNF; GFI1; GGN; GGNBP2; GGT7; GIT1; GIT2; GJA5; GJB6; GK; GMPR2; GNB1L; GNG11; GNL2.
ETS2 controls expression of GOLPH3L; GORASP2; GPATCH11; GPC4; GPD1; GPR107; GPR132; GPR150; GPR162; GPR18; GPR183; GPR65; GPR87; GPX1; GRAP; GRB10; GRB7; GRIA1; GRK5; GSDMA; GTF2B; GTSF1; H3-3A; HAPLN1; HBEGF.
ETS2 controls expression of HCAR1; HCAR2; HCAR3; HCLS1; HCST; HDDC3; HELZ2; HFE; HGF; HHEX; HIVEP2; HM13; HMG20B; HMGA1; HMHB1; HNRNPK; HOXA1; HOXA10; HOXA11; HOXA4; HOXB6; HOXC4; HOXD1; HRH4; HSD11B1.
ETS2 controls expression of HSD3B7; HTR2C; HYAL2; ID3; IER3; IFT43; IGF1; IGF2BP1; IGF2R; IGFBP4; IKBKB; IKZF2; IL10; IL11RA; IL12B; IL13; IL17RE; IL18RAP; IL1RN; IL2; IL23A; IL24; IL36A; IL7R; IMP3.
ETS2 controls expression of IMPDH1; INHA; INTS3; IPO7; IQUB; IRAG2; IRAK4; ITGA1; ITGAL; ITGB1; ITGB7; ITPR1; ITPR2; ITPR3; JAK3; JAML; JPH3; JUNB; KALRN; KCNA2; KCNAB2; KCNJ1; KCNMB3; KCNN4; KCNQ1DN.
ETS2 controls expression of KCNQ5; KDELR3; KDF1; KDM5C; KDM6A; KIAA0040; KIZ; KLF12; KLF9; KLHL3; KLRC1; KLRC2; KLRC3; KLRC4; KLRG1; KMT2B; KMT2D; KPNB1; KRIT1; KRT23; KTN1; L3MBTL2; LAG3; LANCL3; LCK.
ETS2 controls expression of LCP1; LDB2; LDLRAP1; LGALS4; LHFPL1; LHX1; LHX2; LIF; LIFR; LIMD2; LIME1; LIMK2; LIN7C; LINC00597; LINC01138; LINC01565; LINC02908; LINC03040; LIX1L; LLGL2; LMO3; LMO4; LMX1B; LOXL3; LRFN4.
ETS2 controls expression of LRP2; LRP5; LRRC1; LRRC15; LSP1; LSR; LST1; LTB; LTBP3; LTBR; LTC4S; LYL1; LYN; LZTS2; M6PR; MADD; MAP2K6; MAP3K11; MAP4K1; MAP4K2; MAP4K4; MAP7D1; MAP9; MAPK14; MAPKAPK2.
ETS2 controls expression of MARCO; MARK1; MARK4; MBNL1; MCC; MCTS1; MCU; MED14; MED26; MEF2C; MEFV; MEIS2; METTL2A; METTL2B; MFAP2; MGAT4A; MGLL; MIA; MICAL2; MIDEAS; MIR17HG; MIR22HG; MLLT10; MLLT11; MLLT6.
ETS2 controls expression of MMP3; MMP9; MMRN1; MOAP1; MOSPD1; MPL; MPO; MRPL24; MS4A1; MSANTD2; MSL3; MSN; MSX1; MTCL2; MUC13; MUSK; MYCT1; MYH10; MYLIP; MYO10; MYO18A; MYO1C; MYO1E; MYRFL; NAALADL2.
ETS2 controls expression of NABP2; NASP; NCALD; NCF2; NCF4; NCK1; NDRG4; NDUFA4; NDUFS2; NEDD4; NEDD8; NEDD9; NEURL2; NFAT5; NFATC2; NFIA; NFKB1; NFKBID; NFKBIE; NHERF1; NIPAL2; NIPBL; NKAIN1; NKAPD1; NKX2-1.
ETS2 controls expression of NKX2-8; NLK; NOS1; NOSTRIN; NOTCH4; NOVA2; NPAS2; NPR2; NPRL2; NR1D1; NR2F6; NRK; NRP1; NRXN3; NSMCE2; NT5C2; NT5C3A; NTF4; NUDT21; NUFIP2; NXPH1; ODAPH; OFCC1; OLFM1; OLIG3.
ETS2 controls expression of OMA1; OR51E2; ORAI2; ORC4; ORMDL2; OSBPL3; OSER1; OTP; OTUB2; OVOL2; PAFAH1B1; PAK3; PARP8; PATL1; PAX4; PAX6; PCBP4; PCDH1; PCDH7; PCDHGB2; PCIF1; PDAP1; PDCD10; PDE3A; PDE4D.
ETS2 controls expression of PDE6C; PDGFB; PDGFD; PDGFRA; PDGFRB; PDLIM2; PDZRN4; PEG10; PELO; PER1; PGF; PGM1; PHACTR3; PHC1; PHEX; PICALM; PIH1D1; PIK3CD; PIK3CG; PIK3R1; PIK3R4; PIP4K2A; PITPNB; PITPNC1; PITX2.
ETS2 controls expression of PKN3; PLA1A; PLA2G2E; PLCB2; PLCG1; PLEC; PLEKHA1; PLEKHH2; PLEKHS1; PLXNA2; PNKD; PNMA1; POF1B; POLD4; POLH; POLR1D; POU2AF1; POU3F4; PPARGC1B; PPIF; PPP1R12A; PPP1R16B; PPP1R9B; PPP2R5C; PPRC1.
ETS2 controls expression of PRDM1; PRDM12; PRF1; PRG4; PRICKLE2; PRICKLE4; PRKACA; PRKACB; PRKAG2; PRKCH; PRKRIP1; PROP1; PRR5L; PRRG3; PSAP; PSEN1; PSIP1; PSME2; PSTPIP1; PTEN; PTGDR2; PTGIR; PTH1R; PTK7; PTPN11.
ETS2 controls expression of PTPN6; PTPN7; PTPRC; PTPRCAP; PTPRG; PTPRN; PTTG2; PUM1; PURA; PYM1; QPCT; QSER1; RAB10; RAB11A; RAB11B; RAB20; RAB34; RAB39A; RAB43; RAB5IF; RAC1; RALB; RALGAPA1P1; RALGDS; RAMP2.
ETS2 controls expression of RAP1GAP; RAP2C; RARA; RASA2; RASA3; RASAL1; RASD2; RASGRP3; RASSF1; RBBP4; RBBP7; RBFOX2; RBKS; RBMS2; RBPJ; RCAN2; RCC2; REST; RGS12; RGS14; RGS3; RHBDF1; RHEBL1; RHOBTB1; RHOD.
ETS2 controls expression of RHOH; RHOJ; RHOV; RILP; RIMS2; RIN1; RIN2; RIN3; RINL; RIPOR1; RLIM; RMI1; RNF122; RNF128; RNF138; RNF152; RNF31; RNF40; RNF43; ROBO1; ROBO4; RORA; RPL11; RPL23; RPL41.
ETS2 controls expression of RPS20; RPS6KA3; RPS6KA4; RSF1; RTKN; RTL10; RUNDC3A; RUNX3; RUVBL1; RWDD4; S100A10; S100A9; S1PR2; S1PR4; SAFB; SARNP; SASH3; SBF2; SCN2A; SCN3A; SCN3B; SCN8A; SDCCAG8; SEC24C; SEC61A1.
ETS2 controls expression of SELE; SEMA3F; SEMA4C; SEMA6C; SEPTIN1; SEPTIN9; SERINC2; SERPINI1; SERPINI2; SESN3; SESTD1; SF1; SGCD; SGK1; SH2B3; SH2D1B; SH2D2A; SH2D3A; SH3BGRL; SH3BP1; SH3BP4; SH3BP5L; SH3KBP1; SH3TC1; SHC1.
ETS2 controls expression of SHC3; SHISA5; SHROOM1; SIGIRR; SIPA1; SKAP1; SKAP2; SLAMF1; SLC13A5; SLC16A13; SLC17A9; SLC1A5; SLC20A2; SLC25A28; SLC25A5; SLC2A9; SLC30A4; SLC30A7; SLC31A1; SLC35C1; SLC35C2; SLC38A6; SLC39A11; SLC43A1; SLC43A2.
ETS2 controls expression of SLC44A4; SLC4A1AP; SLC4A2; SLC9A9; SLPI; SMAD3; SMAD5; SMCR5; SMG1; SMG6; SNCAIP; SND1; SNF8; SNX20; SNX21; SNX22; SORBS2; SOS2; SOSTDC1; SOX14; SOX30; SP2; SP3; SP6; SP7.
ETS2 controls expression of SPACA9; SPARC; SPATA6; SPEG; SPI1; SPIB; SPNS3; SPTAN1; SRGN; SRPRA; SRR; SRSF8; SS18; SSBP4; SSH1; SSH2; ST13; ST7L; STAP1; STARD13; STAT4; STAT5B; STIM1; STK10; STK4.
ETS2 controls expression of STRN; STX11; STX16; STX19; STX5; TAB2; TAB3; TAF5; TAF8; TAGLN2; TBC1D10C; TBC1D17; TBL1XR1; TCERG1; TCF12; TCF15; TCP11L2; TEAD3; TEAD4; TFB1M; TFE3; TFEC; TGFB3; TGFBR2; TGIF1.
ETS2 controls expression of TGIF2; TGM3; THBS2; TIAL1; TIMM44; TIMP1; TIMP4; TLCD5; TLL1; TLL2; TLN1; TM9SF3; TMA7; TMEFF1; TMEM100; TMEM131L; TMEM154; TMEM161B; TMEM164; TMEM184A; TMEM204; TMEM209; TMEM40; TMEM59L; TMEM71.
ETS2 controls expression of TMIE; TMIGD1; TMOD3; TMUB2; TNFRSF13B; TNFRSF6B; TNFSF13; TNFSF13B; TNFSF4; TNKS2; TNNI2; TNS2; TOM1L1; TOMM5; TPM2; TPM3; TPP2; TRAF3; TRAF3IP3; TRAPPC11; TRAT1; TREML1; TREML2; TRERF1; TREX1.
ETS2 controls expression of TREX2; TRIB1; TRIM25; TRIM41; TRIP10; TRMT2B; TRPC4AP; TRPC6; TSC22D2; TSC22D3; TSC22D4; TSEN54; TSKU; TSPAN1; TTPAL; TUBA1B; TUSC3; TWIST1; TXNDC17; TYRO3; TYROBP; UBE2B; UBE2E3; UBE2L3; UBTF.
ETS2 controls expression of UBXN10; UCKL1; USHBP1; USP3; VAMP5; VAMP8; VASP; VAV1; VCL; VDAC2; VEGFD; VGF; VIP; VLDLR; VPS25; VPS39; VWA5A; WAS; WDFY4; WDR11; WDR81; WHRN; WIPF1; WNT3; WNT7A.
ETS2 controls expression of WNT9A; WWC1; WWP2; XCL1; XCL2; XPO5; YARS1; YIF1A; YTHDC1; YWHAH; YY1AP1; ZBTB12; ZBTB18; ZBTB33; ZBTB7A; ZBTB7B; ZBTB8OS; ZBTB9; ZC3H10; ZC3H11A; ZCCHC7; ZDHHC5; ZEB2; ZFP91; ZHX2.
ETS2 controls expression of ZHX3; ZIC4; ZMAT3; ZMAT4; ZMYND8; ZNF12; ZNF143; ZNF205; ZNF207; ZNF276; ZNF282; ZNF296; ZNF35; ZNF410; ZNF532; ZNF572; ZNF593; ZNF646; ZNF668; ZNF687; ZNF768; ZNFX1; ZNRF2.
ETS2 has its expression controlled by CRX; FOXO4; GCM1; RFX1; TCF3; VSX1.